signal peptidase complex
Gallus gallus, Gene Ontology annotations

A protein complex that is located in the endoplasmic reticulum membrane and cleaves the signal sequence from precursor proteins following their transport out of the cytoplasmic space.

Identifier: GO:0005787
Parent terms: is a membrane protein complex; is a endoplasmic reticulum protein-containing complex; is a serine-type endopeptidase complex; part of endoplasmic reticulum membrane
Aspect: cellular component
Evidence codes: IBA biological aspect of ancestor; IEA electronic annotation

Genes annotated directly (4):
- A0A8V1A741: part of, IEA; IBA
- SEC11A (SEC11 homolog A, signal peptidase complex subunit): part of, IBA; IEA
- SEC11C (SEC11 homolog C, signal peptidase complex subunit): part of, IBA; IEA
- SPCS3 (signal peptidase complex subunit 3): part of, IEA; IBA
